Organism: Sus scrofa
Source: Gene Ontology annotations
Aspect: molecular function
Evidence codes: IBA biological aspect of ancestor; IEA electronic annotation

Genes annotated directly (2):
- SLC25A36 (solute carrier family 25 member 36): enables, IEA; IBA
- SLC25A33 (solute carrier family 25 member 33): enables, IEA; IBA

GO term: pyrimidine nucleotide transmembrane transporter activity
Enables the transfer of a pyrimidine nucleotide, any compound consisting of a pyrimidine nucleoside esterified with (ortho)phosphate, from one side of a membrane to the other.
Identifier: GO:0015218
Parent terms: is a nucleotide transmembrane transporter activity
